hmgcs2
Homo sapiens, Harmonizome dataset GeneRIF Biological Term Annotations

3-hydroxy-3-methylglutaryl-CoA synthase 2 (mitochondrial). The protein encoded by this gene belongs to the HMG-CoA synthase family. It is a mitochondrial enzyme that catalyzes the first reaction of ketogenesis, a metabolic pathway that provides lipid-derived energy for various organs during times of carbohydrate deprivation, such as fasting. Mutations in this gene are associated with HMG-CoA synthase deficiency. Alternatively spliced transcript variants encoding different isoforms have been found for this gene.[provided by RefSeq, Oct 2009] (NCBI Entrez Gene Database, 3158)

Set type: biological term
Association: gene-biological term associations from literature-supported statements describing functions of genes
Measurement: association by literature curation

Genes (4):
MYC, FGF21, HMGCS2, HMGCL
